Organism: Mus musculus
Source: singleCellBase
Tissue: NA

Markers, PMID 32355025 (4):
Wnt6, Rorb, Wnt10a, Wnt2

Markers, PMID 30245008 (2):
Arg1, Mrc1

Markers, PMID 32355025 (3):
- Rspo1 (R-spondin 1)
- Fgf10 (fibroblast growth factor 10)
- Sult1e1 (sulfotransferase family 1E, member 1)

Markers, PMID 30245008 (2):
H2-Aa Mafb

Markers, PMID 32451497 (1):
- Adgre1 (adhesion G protein-coupled receptor E1)

Markers, PMID 32632238 (2):
Apoe, C1qc

Cell type: Macrophages, NA
Subtypes: M1 macrophages; M2 macrophages; Mature TAM; Tumor associated macrophages
Papers: Regenerative potential of prostate luminal cells revealed by single-cell analysis | LC3-Associated Phagocytosis in Myeloid Cells Promotes Tumor Immune Tolerance | Common germline variants of the Human APOE gene modulate melanoma progression and survival | ZipSeq:barcoding for real-time mapping of single cell transcriptomes
